Disease: retinitis pigmentosa 93
Species: Mus musculus
Database: Alliance of Genome Resources disease annotations
Description: A retinitis pigmentosa characterized by mild to moderate rod-cone dystrophy with onset in the second or third decade of life. Patients have constricted visual fields with macular sparing and show mildly reduced visual acuity with mild to high myopia that has material basis in compound heterozygous mutation in the CC2D2A gene on chromosome 4p15.
Identifier: DOID:0061105
Synonyms: RP93
Parent terms: is a autosomal recessive disease; is a retinitis pigmentosa
Evidence codes: IEA electronic annotation

Associated genes (1):
- Cc2d2a (coiled-coil and C2 domain containing 2A): implicated via orthology, IEA based on CC2D2A (Hsa)
